Compounds and their targets, Probes & Drugs
Organism: Homo sapiens

PD232482: L3MBTL1 (biochemical pActivity 5.5)
PD230718: L3MBTL1 (biochemical pActivity 5.9); FTL (biochemical pActivity 4.5)
PD230704: L3MBTL1 (biochemical pActivity 6.05)
PD232904: L3MBTL1 (biochemical pActivity 6.1)
WAY-625395: L3MBTL1 (biochemical pActivity 6.15)
WAY-333962: L3MBTL1 (biochemical pActivity 6.15)
WAY-642555: L3MBTL1 (biochemical pActivity 6.15)
PD231392: L3MBTL1 (biochemical pActivity 6.15)
PD230386: L3MBTL1 (biochemical pActivity 6.15); ALDH1A1 (biochemical pActivity 4.4); IMPA1 (biochemical pActivity 5.45)
S 12: L3MBTL1 (biochemical pActivity 6.15); F2 (biochemical pActivity 5.64)
WAY-389399: L3MBTL1 (biochemical pActivity 6.15); LEF (biochemical pActivity 5.3)
PD229736: L3MBTL1 (biochemical pActivity 6.15); RORC (biochemical pActivity 4.45)
PD230610: L3MBTL1 (biochemical pActivity 6.25); TGR (biochemical pActivity 4.05); LMNA (biochemical pActivity 4.45)
WAY-625135: L3MBTL1 (biochemical pActivity 6.85); RAB9A (biochemical pActivity 5.4)
PD230039: L3MBTL1 (biochemical pActivity 6.9)
PD242435: L3MBTL1 (biochemical pActivity 6.95); AMPC (biochemical pActivity 6.15); NOTUM (cellular pActivity 3.96)
WAY-343914: L3MBTL1 (biochemical pActivity 7.0); ALDH1A1 (biochemical pActivity 4.65)
WAY-351603: L3MBTL1 (biochemical pActivity 7.0); HPGD (biochemical pActivity 4.65); POLB (biochemical pActivity 4.6)
PD132485: L3MBTL3 (biochemical pActivity 4.07); MBTD1 (biochemical pActivity 4.51); L3MBTL1 (biochemical pActivity 4.21)
UNC1079: L3MBTL3 (biochemical pActivity 5.16); MBTD1 (biochemical pActivity 5.31)
UNC926: L3MBTL3 (biochemical pActivity 5.44); L3MBTL4 (biochemical pActivity 4.81); L3MBTL1 (biochemical pActivity 5.37; cellular pActivity 5.41)
PD194643: LACS (inhibitor; covalent)
PD194697: LACY (inhibitor; covalent)
Isopropyl ¦Â-D-thiogalactoside: LACZ (biochemical pActivity 4.12)
PD007340: LACZ (inhibitor)
FORMYCIN B: LACZ (inhibitor)
Guanosine tetraphosphate: LACZ (inhibitor)
Carboxylic PRPP: LACZ (inhibitor)
PD124891: LACZ (inhibitor)
Alpha-Phosphoribosylpyrophosphoric Acid: LACZ (inhibitor); PYRE (substrate)
LAG-3 biner 1: LAG3 (cellular pActivity 5.49)
OMILANCOR: LANCL2 (binding agent, agonist; biochemical pActivity 5.11)
WAY-302285: LAP (biochemical pActivity 5.28); HPGD (biochemical pActivity 4.75)
PD226575: LAP (biochemical pActivity 5.52)
PD005176: LAP3 (biochemical pActivity 6.0)
PD119462: LAP3 (biochemical pActivity 6.0); ANPEP (biochemical pActivity 5.08)
LEUCINE PHOSPHONIC ACID: LAP3 (biochemical pActivity 6.64); ANPEP (biochemical pActivity 4.28)
LEUCINE PHOSPHONIC ACID: LAP3 (biochemical pActivity 6.64); ERAP1 (biochemical pActivity 5.29); ANPEP (biochemical pActivity 8.58)
PD127695: LAP3 (biochemical pActivity 8.34); ERAP1 (biochemical pActivity 4.57); ANPEP (biochemical pActivity 9.1)
LEUSA: LARS1 (biochemical pActivity 7.65)
